Organism: Mus musculus
Source: Alliance of Genome Resources curated wild-type expression
Aspect: anatomical structure

Genes expressed here (66):
- Acta2 (actin alpha 2, smooth muscle, aorta): (TS19, immunohistochemistry) PMID:25727890
- Acvr1b (activin A receptor, type 1B): (TS20, RNA in situ) PMID:7577669
- Alx4 (aristaless-like homeobox 4): (TS18, RNA in situ) PMID:11518511; (TS19, RNA in situ) PMID:16039644
- Aspn (asporin): (TS20, RNA in situ) PMID:11152695
- Axin2 (axin 2): (TS21, knock-in reporter) PMID:25727890
- Bmp7 (bone morphogenetic protein 7): (TS25, RNA in situ) PMID:19159697; (TS25, knock-in reporter) PMID:19159697; 1 more
- Cbx1 (chromobox 1): (TS28, northern) PMID:1708124
- Cd248 (CD248 antigen, endosialin): (TS19, knock-in reporter) PMID:21402174; (TS20, knock-in reporter) PMID:21402174; 1 more
- Cdkn1a (cyclin dependent kinase inhibitor 1A): (TS20, RNA in situ) PMID:7863329
- Cdkn1c (cyclin dependent kinase inhibitor 1C): (TS21, knock-in reporter) PMID:28196404; (TS25, immunohistochemistry) PMID:11677056
- Cmklr1 (chemerin chemokine-like receptor 1): (TS22, immunohistochemistry) PMID:19996735
- Csf1r (colony stimulating factor 1 receptor): (TS19, RNA in situ) PMID:10381505
- Csrp2 (cysteine and glycine-rich protein 2): (TS21, RNA in situ) PMID:11748300; (TS19, RNA in situ) PMID:11748300
- Dmd (dystrophin, muscular dystrophy): (TS23, RNA in situ) PMID:7987307
- En1 (engrailed 1): (TS20, RNA in situ) PMID:2908202
- En2 (engrailed 2): (TS20, RNA in situ) PMID:2908202
- Ezh2 (enhancer of zeste 2 polycomb repressive complex 2 subunit): (TS26, RT-PCR) PMID:40923763; (TS20, RT-PCR) PMID:40923763; 1 more
- Fgf11 (fibroblast growth factor 11): (TS18, RNA in situ) PMID:8790420
- Fgf12 (fibroblast growth factor 12): (TS18, RNA in situ) PMID:8790420
- Fgf7 (fibroblast growth factor 7): (TS24, RNA in situ) PMID:7655084
- Fn1 (fibronectin 1): (TS20, RNA in situ) PMID:12663486
- Foxj3 (forkhead box J3): (TS20, RNA in situ) PMID:15366017; (TS19, RNA in situ) PMID:15366017; 1 more
- Foxo1 (forkhead box O1): (TS20, RNA in situ) PMID:16326148
- Fzd1 (frizzled class receptor 1): (TS19, RNA in situ) PMID:18364260; (TS21, RT-PCR) PMID:25727890
- Fzd10 (frizzled class receptor 10): (TS21, RT-PCR) PMID:25727890; (TS19, RNA in situ) PMID:18364260
- Fzd3 (frizzled class receptor 3): (TS19, RNA in situ) PMID:18364260
- Fzd4 (frizzled class receptor 4): (TS21, RT-PCR) PMID:25727890
- Fzd6 (frizzled class receptor 6): (TS19, RNA in situ) PMID:18364260
- Fzd7 (frizzled class receptor 7): (TS21, RT-PCR) PMID:25727890
- Gata6 (GATA binding protein 6): (TS20, immunohistochemistry) PMID:14516673
- Gli2 (GLI-Kruppel family member GLI2): (TS19, RNA in situ) PMID:8150204
- Gli3 (GLI-Kruppel family member GLI3): (TS19, RNA in situ) PMID:8150204
- Gsc (goosecoid homeobox): (TS17, RNA in situ) PMID:9598346; (TS20, RNA in situ) PMID:8101169
- Hoxc10 (homeobox C10): (TS20, RNA in situ) PMID:1353983
- Lef1 (lymphoid enhancer binding factor 1): (TS19, RT-PCR) PMID:25727890
- Meox1 (mesenchyme homeobox 1): (TS22, RNA in situ) PMID:1363541
- Mrc1 (mannose receptor, C type 1): (TS19, RNA in situ) PMID:10381505
- Myod1 (myogenic differentiation 1): (TS20, immunohistochemistry) PMID:22315423; (TS20, RNA in situ) PMID:15366017
- Myog (myogenin): (TS20, RNA in situ) PMID:7863329; (TS20, RNA in situ) PMID:15366017; 1 more
- Pax3 (paired box 3): (TS20, immunohistochemistry) PMID:22315423
- Pitx1 (paired-like homeodomain transcription factor 1): (TS19, RNA in situ) PMID:9186059
- Plagl1 (pleiomorphic adenoma gene-like 1): (TS20, RNA in situ) PMID:11578877
- Plpp3 (phospholipid phosphatase 3): (TS18, knock-in reporter) PMID:19123136
- Prrx1 (paired related homeobox 1): (TS17, RNA in situ) PMID:7577675
- Prrx2 (paired related homeobox 2): (TS17, RNA in situ) PMID:7577675
- Ptprm (protein tyrosine phosphatase receptor type M): (TS20, knock-in reporter) PMID:12895029
- Rdh5 (retinol dehydrogenase 5): (TS18, RNA in situ) PMID:9539749
- Rspo1 (R-spondin 1): (TS20, RNA in situ) PMID:14732490
- Shox2 (SHOX homeobox 2): (TS18, RNA in situ) PMID:9466998
- Sox9 (SRY (sex determining region Y)-box 9): (TS21, RT-PCR) PMID:25727890; (TS19, RT-PCR) PMID:25727890
- Spi1 (Spi-1 proto-oncogene): (TS19, RNA in situ) PMID:10381505
- Stab2 (stabilin 2): (TS20, RNA in situ) PMID:15907457
- Tagln (transgelin): (TS22, RNA in situ) PMID:8575061
- Tbx2 (T-box 2): (TS20, RNA in situ) PMID:8853987
- Tbx3 (T-box 3): (TS20, RNA in situ) PMID:8853987
- Tbx4 (T-box 4): (TS20, RNA in situ) PMID:8853987
- Tbx5 (T-box 5): (TS20, RNA in situ) PMID:8853987
- Tgfb3 (transforming growth factor, beta 3): (TS19, RNA in situ) PMID:1723948
- Tmsb10 (thymosin beta 10): (TS20, RNA in situ) PMID:8925915
- Twist2 (twist basic helix-loop-helix transcription factor 2): (TS17, RNA in situ) PMID:7589808
- Wnt11 (WNT family member 11): (TS19, RNA in situ) PMID:18364260; (TS21, RT-PCR) PMID:25727890; 1 more
- Wnt2 (WNT family member 2): (TS19, RNA in situ) PMID:18364260; (TS19, RT-PCR) PMID:25727890; 1 more
- Wnt2b (wingless-type MMTV integration siteWNT): (TS21, RT-PCR) PMID:25727890; (TS19, RT-PCR) PMID:25727890
- Wnt5a (WNT family member 5A): (TS21, RNA in situ) PMID:25727890; (TS19, RNA in situ) PMID:25727890; 2 more
- Wnt7b (WNT family member 7B): (TS19, RT-PCR) PMID:25727890; (TS21, RT-PCR) PMID:25727890
- Wt1 (WT1 transcription factor): (TS19, RNA in situ) PMID:8117616; (TS21, RNA in situ) PMID:8117616

Further genes annotated to more specific terms (86):
Adamts9, Alcam, Alx3, Amer1, Amer2, Amer3, Apod, Ar, Bin1, Casp3, Cavin2, Cdh2, Cftr, Chad, Clock, Col1a1, Col1a2, Col6a1, Cxcl2, Cxcr2, Cyp26a1, Dact1, Dpt, Emilin1, Fap,
Fbln5, Flrt2, Foxa2, Foxc1, Gask1b, Gdf10, Gdf5, Gtf2ird1, Hic1, Hoxa5, Hoxb6, Hoxd8, Hsp90b1, Htra1, Igdcc4, Inhba, Isl1, Itga1, Itga4, Itga5, Itgav, Lipf, Lrrtm1, Mab21l2, Map3k5,
Mcc, Meox2, Mmp16, Ms4a7, Msx1, Msx2, Myf5, Ndnf, Nefl, Odr4, Ogn, Osr1, Pamr1, Pbx1, Pdlim4, Per1, Pitx2, Plac1, Plxdc2, Popdc2, Prox1, Rdh10, Scara3, Scrib, Scx,
Slc26a2, Sp4, Tgfb1, Tgfbi, Tgfbr2, Trem2, Vat1l, Wls, Wnt3a, Zfp503, Zfpm2

Structure: body wall
Identifier: EMAPA:32761
Parent terms: part of trunk
Child terms with annotated genes: body wall mesenchyme (90); thoracic body wall (17); ventral body wall (5)
